# H3K4me3 fibroblast of lung hg19 (part 2 of 2)

Organism: Homo sapiens
Source: Enrichr library ENCODE Histone Modifications 2015
Set type: genes marked by a histone modification in a cell type, from ChIP-seq
Resource: http://genome.ucsc.edu/ENCODE/downloads.html

Genes, continued:
MFSD2B, MFSD6, MFSD8, MGA, MGARP, MGAT1, MGC12916, MGC16275, MGC2752, MGRN1, MIA3, MIB1, MICAL1, MICAL2, MICOS13, MICU3, MIDEAS, MIF, MIGA1, MIGA2, MIMS1, MINAR1, MINDY3, MINPP1, MIR10A,
MIR1181, MIR1184-1, MIR1184-2, MIR1184-3, MIR1204, MIR1248, MIR125B1, MIR1292, MIR137, MIR1470, MIR152, MIR1539, MIR155, MIR15B, MIR16-2, MIR17, MIR17HG, MIR18A, MIR1915, MIR193A, MIR199B, MIR21, MIR210, MIR210HG, MIR212,
MIR22, MIR2277, MIR23A, MIR2682, MIR30A, MIR30D, MIR3143, MIR3153, MIR3165, MIR3184, MIR3189, MIR3190, MIR3191, MIR3193, MIR3197, MIR330, MIR3613, MIR3651, MIR3655, MIR3656, MIR365A, MIR3661, MIR3678, MIR3928, MIR3936HG,
MIR3939, MIR3973, MIR423, MIR425, MIR4322, MIR4442, MIR4449, MIR4469, MIR4479, MIR4492, MIR4500HG, MIR4505, MIR4523, MIR4634, MIR4638, MIR4645, MIR4664, MIR4674, MIR4683, MIR4687, MIR4740, MIR4754, MIR4767, MIR4783, MIR4784,
MIR4787, MIR4792, MIR484, MIR497HG, MIR564, MIR596, MIR636, MIR638, MIR760, MIR9-2, MIR92B, MIR933, MIR942, MIR99B, MIRLET7E, MIRLET7I, MIS12, MIS18A, MIS18BP1, MITD1, MIXL1, MKNK1, MKRN1, MKRN3, MKS1,
MLEC, MLF1, MLF2, MLKL, MLLT10P1, MLLT6, MLNR, MLST8, MLXIPL, MMAA, MMACHC, MME, MMGT1, MMP11, MMP14, MMP15, MMP23B, MMP28, MMS19, MN1, MNS1, MNT, MOB2, MOB3A, MOB4,
MOCOS, MOCS2, MOGAT1, MOGS, MORC2-AS1, MORN2, MORN5, MOSPD2, MOV10, MPC2, MPDU1, MPHOSPH10, MPI, MPP2, MPPE1, MPV17L, MPV17L2, MPZL3, MRAS, MRC2, MRE11, MRFAP1, MRI1, MRM2, MRM3,
MROH8, MRPL11, MRPL13, MRPL2, MRPL20, MRPL27, MRPL28, MRPL30, MRPL33, MRPL36, MRPL38, MRPL39, MRPL4, MRPL43, MRPL44, MRPL46, MRPL47, MRPL48, MRPL49, MRPL53, MRPL55, MRPL57, MRPL9, MRPS11, MRPS12,
MRPS16, MRPS2, MRPS26, MRPS27, MRPS28, MRPS30, MRPS34, MRPS7, MRTFA, MRTFB, MRTO4, MSANTD2, MSH2, MSL3B, MT1DP, MT1F, MT1L, MT1M, MT3, MTAP, MTARC1, MTARC2, MTBP, MTERF1, MTERF4,
MTFP1, MTFR1, MTFR2, MTG2, MTHFS, MTHFSD, MTIF2, MTIF3, MTMR7, MTNAP1, MTNR1A, MTOR, MTPAP, MTREX, MTRR, MTX2, MUSTN1, MUTYH, MVB12A, MVD, MVK, MX1, MX2, MXI1, MYB,
MYCBP, MYCBP2, MYH9, MYL12A, MYL12B, MYLK-AS1, MYNN, MYO18A, MYO19, MYO1D, MYO1E, MYO5C, MYOCD, MYORG, MYPN, MZT2A, MZT2B, N4BP2L1, NAA15, NAA38, NAA50, NAA60, NAA80, NAALAD2, NACAD,
NAF1, NAGLU, NALCN, NAP1L1, NAP1L3, NARF, NAT14, NAT9, NATD1, NAXE, NBEA, NBEAL2, NBPF1, NCAM2, NCAPD2, NCAPG, NCAPH, NCAPH2, NCBP1, NCEH1, NCK1, NCKAP5, NCOA5, NCR3LG1, NDFIP2,
NDN, NDOR1, NDP, NDST4, NDUFA11, NDUFAF1, NDUFAF3, NDUFAF8, NDUFB3, NDUFB9, NDUFC1, NDUFS1, NDUFS3, NDUFS4, NDUFV2, NECAB1, NECTIN1, NECTIN3, NEFM, NEIL3, NEK10, NEK2, NEK3, NEK6, NEK8,
NEK9, NELFA, NEMP2, NEO1, NEU1, NEURL2, NEURL3, NEXN, NFAT5, NFATC2, NFE2, NFE2L2, NFE2L3, NFIA, NFKB1, NFKBIA, NFKBIB, NFKBID, NFKBIE, NFKBIZ, NFS1, NFYB, NGDN, NGFR, NGRN,
NHLRC1, NHLRC2, NHLRC3, NHLRC4, NHS, NHSL2, NIBAN2, NICN1, NICOL1, NIF3L1, NIPA1, NIPAL1, NIPBL, NIPSNAP1, NIPSNAP3A, NKAPL, NKD1, NKTR, NKX6-1, NLGN3, NLGN4Y, NLN, NMB, NMD3, NME3,
NME4, NME5, NME6, NME9, NMI, NMNAT1, NMRAL1, NNMT, NOCT, NOG, NOL11, NOL4L, NOL8, NOL9, NONO, NOP14, NOP53, NOP9, NOPCHAP1, NOS1AP, NOTCH2, NOTCH2NLA, NOTO, NOVA1, NPAS2,
NPAS3, NPC1, NPC2, NPHP3-AS1, NPHP4, NPL, NPM2, NPPC, NPR1, NPR2, NPR3, NPRL2, NPY1R, NPY4R, NQO2, NR2C1, NR2C2, NR2F2, NR2F6, NRAS, NRG1, NRG2, NRG4, NRIP1, NRIP2,
NRK, NRM, NRN1, NRP2, NRROS, NRSN2, NSL1, NSUN5, NSUN7, NT5C1A, NT5C3A, NT5DC1, NTF3, NTN3, NTN4, NTPCR, NUAK1, NUBP1, NUBPL, NUDCD1, NUDCD2, NUDCD3, NUDT1, NUDT11, NUDT12,
NUDT15, NUDT17, NUDT19, NUDT21, NUDT5, NUDT6, NUF2, NUFIP1, NUP153, NUP160, NUP188, NUP42, NUP62, NUP88, NUP93, NUS1, NXNL2, OAS2, OASL, OAZ3, OBSL1, OCEL1, OCIAD2, OCLN, OCRL,
ODAD4, OGDHL, OGFOD1, OGFOD3, OGFR, OIP5-AS1, ONECUT1, OPHN1, OPLAH, OR9Q1, ORAI1, ORAI3, ORC1, ORC4, ORMDL2, ORMDL3, OSBP2, OSBPL5, OSBPL7, OSBPL9, OSCP1, OSGIN1, OSR2, OSTC, OSTF1,
OTUB1, OTUB2, OTUD1, OTULIN, OTX1, OXA1L, OXCT1, OXLD1, OXSR1, OXTR, P2RX5, P2RX5-TAX1BP3, P2RY2, P2RY6, P3H3, P3H4, P4HTM, PABPC3, PABPC4L, PACRG, PACS2, PACSIN1, PACSIN2, PADI2, PAF1,
PAGR1, PAICS, PAIP1, PAK6-AS1, PALB2, PALD1, PALM2AKAP2, PALS2, PAM, PAN2, PANK1, PANK2, PANK4, PANX2, PAQR5, PARD3B, PARD6B, PARK7, PARP14, PARP16, PARP9, PARPBP, PATJ, PAWR, PAXIP1,
PBDC1, PBLD, PBX1, PBX4, PBXIP1, PC, PCBD1, PCBD2, PCBP4, PCDH10, PCDH15, PCDH17, PCDH19, PCDH7, PCDH9, PCDHA10, PCDHA3, PCDHA4, PCDHA6, PCDHA7, PCDHAC2, PCDHB1, PCDHB10, PCDHB11, PCDHB14,
PCDHB15, PCDHB18P, PCDHB4, PCDHGA1, PCDHGA10, PCDHGA2, PCDHGA3, PCDHGA4, PCDHGA5, PCDHGA6, PCDHGA7, PCDHGA9, PCDHGB1, PCDHGB2, PCDHGB3, PCDHGB4, PCDHGB5, PCDHGB6, PCDHGB7, PCDHGC5, PCED1A, PCGF1, PCIF1, PCLAF, PCLO,
PCNT, PCOLCE2, PCOTH, PCP4L1, PCSK4, PCSK9, PCYOX1, PDAP1, PDCD10, PDCD1LG2, PDCD6, PDCD7, PDCL, PDE1B, PDE3A, PDE3B, PDE6D, PDE7A, PDE8A, PDGFB, PDGFC, PDIA3, PDK1, PDK3, PDK4,
PDLIM3, PDP1, PDP2, PDPR, PDSS1, PDXDC1, PDXDC2P, PEAK1, PECR, PEF1, PELO, PELP1, PEMT, PER3, PES1, PET100, PEX1, PEX10, PEX11A, PEX11B, PEX11G, PEX13, PEX14, PEX26, PEX3,
PEX5L, PEX6, PEX7, PF4, PFDN4, PFKFB2, PFKFB4, PFN4, PGAM1, PGAM5, PGAP3, PGAP6, PGBD2, PGGHG, PGLS, PGM2, PGM2L1, PGM5-AS1, PGRMC2, PHAX, PHB1, PHC1, PHF1, PHF11, PHF14,
PHF21A, PHIP, PHKA1, PHKA2, PHKB, PHLDA2, PHOSPHO2, PHOSPHO2-KLHL23, PHPT1, PHTF1, PHYHIPL, PI4K2A, PI4K2B, PIAS4, PIBF1, PICK1, PIEZO1, PIEZO2, PIGA, PIGB, PIGF, PIGG, PIGO, PIGP, PIGS,
PIGU, PIGV, PIGX, PIK3AP1, PIK3C3, PIK3CD, PILRB, PIMREG, PIP4K2B, PIP5K1B, PIP5KL1, PIR, PITPNC1, PITX3, PJVK, PKD1, PKD2L2, PKIA, PKIG, PKP1, PLA2G15, PLA2G4C, PLA2G7, PLA2R1, PLAA,
PLAAT5, PLAC9, PLCB1, PLCB4, PLCE1, PLCL1, PLCXD2, PLCXD3, PLEK2, PLEKHA2, PLEKHA3, PLEKHB2, PLEKHG2, PLEKHH1, PLEKHH2, PLEKHM1P1, PLEKHO1, PLK1, PLLP, PLOD2, PLOD3, PLPP3, PLPP7, PLS1, PLS3,
PLSCR1, PLSCR3, PLTP, PLXNA4, PLXNB3, PLXNC1, PM20D1, PMS1, PMS2P1, PMS2P3, PMS2P5, PMVK, PNISR, PNMA8A, PNO1, PNPLA4, PNRC2, POC1A, POC1B, POC1B-GALNT4, PODXL, POFUT2, POGK, POGLUT2, POLA1,
POLDIP2, POLE, POLE2, POLE4, POLG, POLH, POLR1C, POLR1G, POLR1H, POLR2A, POLR2B, POLR2J, POLR2J2, POLR2J3, POLR2K, POLR2L, POLRMT, POM121C, PON3, POP4, POP5, PORCN, POU2AF3, POU3F2, POU4F1,
PP12613, PPARD, PPCS, PPFIA2, PPFIA3, PPFIBP2, PPIC, PPID, PPIL1, PPIL3, PPIL6, PPM1B, PPM1E, PPM1F, PPM1J, PPP1R12A, PPP1R13L, PPP1R1B, PPP1R35, PPP1R36, PPP1R37, PPP1R3D, PPP1R3E, PPP1R3G, PPP1R42,
PPP1R9A, PPP2R3B, PPP2R3C, PPP2R5A, PPP2R5C, PPP2R5E, PPP3CC, PPP3R1, PPP4C, PPP4R3A, PPP6R1, PPP6R3, PPT1, PRCC, PRDM1, PRDM10, PRDM10-DT, PRDM16, PRDM8, PRDX5, PRECSIT, PRELID1, PRELID2, PREX1, PREX2,
PRICKLE4, PRKAA1, PRKACB, PRKAR1B, PRKCA, PRKCE, PRKCI, PRKD1, PRKG1, PRKN, PRKY, PRMT2IP, PRMT5, PRNP, PRORP, PRORSD1P, PROS1, PROSER1, PROSER2, PROX1, PRPF3, PRPF31, PRPF38A, PRPF4, PRPS2,
PRPSAP1, PRR29, PRR5, PRR7, PRRG4, PRRT1, PRRT4, PRRX2, PRSS12, PRSS23, PRTFDC1, PRTG, PRXL2A, PRXL2B, PRXL2C, PSCA, PSENEN, PSIP1, PSMA1, PSMA3-AS1, PSMA4, PSMA5, PSMA7, PSMA8, PSMB2,
PSMB3, PSMB5, PSMC4, PSMC5, PSMD1, PSMD13, PSMD5, PSMD6, PSME1, PSME3, PSME4, PSMG1, PTBP2, PTCD2, PTCH1, PTCH2, PTDSS1, PTER, PTGER3, PTGFR, PTGR2, PTGR3, PTGS2, PTH2R, PTMA,
PTMS, PTP4A1, PTPA, PTPMT1, PTPN11, PTPN18, PTPN21, PTPN23, PTPRG, PTPRJ, PTRH2, PUS7, PXK, PXMP2, PXT1, PXYLP1, PYCARD, PYCR1, PYGL, PYGO1, PYGO2, PYROXD1, QKI, QNG1, QPCTL,
QRICH1, QRSL1, QTMAN, R3HDM1, R3HDM4, RAB11B, RAB11FIP2, RAB13, RAB15, RAB18, RAB19, RAB1B, RAB21, RAB22A, RAB23, RAB24, RAB27B, RAB33A, RAB3C, RAB3IL1, RAB40C, RAB42, RAB43, RAB4B, RAB4B-EGLN2,
RAB6B, RAB7A, RABGGTA, RABIF, RABL2A, RABL2B, RAC2, RAD21-AS1, RAD23A, RAD23B, RAD50, RAD51AP2, RAD51C, RAD54B, RAD54L, RAD9A, RAE1, RAET1G, RAET1K, RAI1, RALBP1, RALGAPA1, RALGAPA2, RALGAPB, RALGPS1,
RALY, RAMP2, RANBP1, RANBP2, RANBP9, RAP1GAP, RAP2A, RAPGEF2, RAPGEF3, RAPGEF6, RARG, RARRES1, RASA1, RASA2, RASA4, RASGRP2, RASSF2, RASSF5, RASSF6, RASSF7, RASSF9, RAVER1, RAVER2, RBBP5, RBFA,
RBIS, RBKS, RBM12B, RBM12B-AS1, RBM18, RBM20, RBM24, RBM27, RBM34, RBM41, RBM42, RBMS1, RBMS3, RBP1, RBP7, RC3H2, RCBTB2, RCC1L, RCE1, RCN1, RCOR1, RCOR2, RCSD1, RDH10, RDH14,
RECQL, REEP6, REL, REL-DT, RELB, RELCH, RELN, RETREG3, REV3L, REXO1, REXO4, RFC1, RFC2, RFC4, RFC5, RFK, RFTN2, RFWD3, RFX3, RFX7, RFX8, RFXANK, RGL1, RGMB, RGS10,
RGS16, RGS17, RGS22, RGS9, RHBDF2, RHBDL1, RHBDL2, RHBG, RHCG, RHEB, RHOB, RHOBTB1, RHOC, RHOD, RHOF, RHOV, RHPN1-AS1, RIBC1, RIBC2, RIC8A, RIC8B, RICTOR, RILP, RIMS1, RIMS2,
RIMS3, RIOX2, RIPOR2, RIPPLY2, RIPPLY3, RITA1, RMC1, RMI2, RMND5A, RMRP, RNASE4, RNASET2, RND1, RNF10, RNF103, RNF103-CHMP3, RNF113A, RNF121, RNF123, RNF125, RNF135, RNF138P1, RNF139, RNF146, RNF150,
RNF166, RNF167, RNF169, RNF175, RNF19B, RNF20, RNF207, RNF216, RNF217-AS1, RNF25, RNF31, RNF38, RNF43, RNGTT, RNLS, RNMT, RNPC3, RNU11, RNU12, RNU4ATAC, RNU6ATAC, RO60, ROGDI, ROMO1, ROPN1L,
ROR2, RORB, RPA1, RPAP2, RPAP3, RPF1, RPF2, RPGR, RPL13, RPL15, RPL19, RPL23AP53, RPL23AP7, RPL23AP82, RPL24, RPL26L1, RPL27A, RPL32P3, RPL37A, RPL39L, RPL7, RPL7A, RPL7L1, RPLP0P2, RPLP1,
RPP14, RPP25L, RPP38-DT, RPP40, RPRD1A, RPRD1B, RPRM, RPRML, RPS10, RPS10-NUDT3, RPS19, RPS2, RPS26, RPS27L, RPS5, RPS6KA5, RPS6KB1, RPS6KC1, RPS7, RPS8, RPSA, RPSA2, RPSAP52, RPTOR, RPUSD1,
RPUSD2, RRAGD, RRM2, RRP12, RRP7A, RRP7BP, RSAD2, RSF1, RSL1D1, RSPH1, RSPH14, RSPH3, RSPH4A, RSPO1, RSPO2, RSPRY1, RTL5, RTL8A, RTL8B, RTN1, RTN4IP1, RTN4RL2, RUBCN, RUBCNL, RUNDC1,
RUNDC3B, RUNX1T1, RUNX2, RUSC1-AS1, RUSF1, RUVBL2, RWDD2B, RWDD4, RXFP3, RXYLT1, RYBP, S100A10, S100A13, S100A16, S1PR1, S1PR3, S1PR5, SACK1B, SACS, SALL1, SAMD12, SAMD14, SAMD15, SAMD4A, SAMD4B,
SAMD9L, SANBR, SAP30, SAP30BP, SARM1, SARS2, SAXO2, SBDSP1, SBK1, SCAMP1, SCAMP2, SCAND3, SCARNA16, SCARNA2, SCCPDH, SCD5, SCIN, SCN1B, SCN3B, SCN4B, SCN5A, SCNN1G, SCO1, SCO2, SCP2,
SCRN1, SCRN2, SCRN3, SCYL2, SCYL3, SDC1, SDCBP, SDF2, SDHAF1, SDHAP3, SDHC, SDK1, SDK2, SDR42E1, SDSL, SEC11A, SEC14L5, SEC16A, SEC22C, SEC23A, SEC24B, SEC24C, SEC61A2, SEC61G, SECISBP2,
SECTM1, SELENBP1, SELENOH, SELENOW, SEMA3C, SEMA3E, SEMA4B, SEMA6A, SENP3, SENP3-EIF4A1, SEPHS1, SEPHS2, SEPSECS, SEPTIN7P2, SEPTIN7P9, SEPTIN9, SERF2, SERF2-C15ORF63, SERGEF, SERHL, SERHL2, SERINC5, SERPINB1, SERPINF1, SERTAD4,
SERTAD4-AS1, SESN1, SESN3, SESTD1, SETBP1, SETD1A, SETD1B, SETD2, SETD3, SETD4, SETD7, SETDB2, SETMAR, SF3A1, SF3B3, SF3B6, SFI1, SFMBT2, SFPQ, SFRP4, SFT2D1, SFXN4, SFXN5, SGCE, SGK1,
SGK3, SGMS1, SGMS2, SGO1, SGPP1, SGSH, SGSM1, SGSM3, SH2B1, SH3BGRL, SH3BGRL2, SH3BGRL3, SH3GL2, SH3GLB1, SH3RF2, SH3RF3, SHARPIN, SHC3, SHC4, SHH, SHISA3, SHISA4, SHISAL2A, SHISAL2B, SHLD1,
SHMT2, SHOC2, SHOX2, SHPRH, SHROOM2, SHROOM4, SHTN1, SIAH1, SIAH2, SIGMAR1, SIK3, SIMC1, SIRPA, SIRT1, SIRT5, SIX3, SIX4, SKA3, SKIDA1, SLAIN1, SLAIN2, SLBP, SLC12A2, SLC12A5, SLC12A8,
SLC12A9, SLC16A10, SLC16A12, SLC16A13, SLC16A2, SLC16A6, SLC16A9, SLC17A5, SLC18B1, SLC19A2, SLC19A3, SLC1A2, SLC1A3, SLC1A4, SLC22A17, SLC22A4, SLC22A5, SLC25A14, SLC25A19, SLC25A23, SLC25A27, SLC25A33, SLC25A39, SLC25A4, SLC25A43,
SLC25A48, SLC25A51, SLC25A53, SLC26A11, SLC26A2, SLC27A2, SLC2A1, SLC2A11, SLC2A13, SLC2A14, SLC2A4, SLC30A3, SLC30A6, SLC31A1, SLC33A2, SLC35A2, SLC35A4, SLC35A5, SLC35B1, SLC35E2B, SLC35E4, SLC35F1, SLC35F2, SLC35G1, SLC36A1,
SLC36A4, SLC37A2, SLC38A1, SLC38A11, SLC38A12, SLC38A3, SLC38A4, SLC38A6, SLC39A1, SLC39A6, SLC39A8, SLC39A9, SLC41A1, SLC43A1, SLC43A2, SLC44A1, SLC44A2, SLC44A3, SLC46A2, SLC46A3, SLC49A3, SLC4A1AP, SLC52A1, SLC52A2, SLC5A3,
SLC5A6, SLC66A1LP, SLC68A1, SLC6A15, SLC6A17, SLC6A20, SLC6A4, SLC6A6, SLC71A1, SLC71A2, SLC71A3P, SLC7A2, SLC7A7, SLC8A3, SLC9A7P1, SLC9A8, SLC9B1, SLC9B2, SLCO2A1, SLCO3A1, SLCO5A1, SLEAR, SLF1, SLF2, SLFN12L,
SLFN5, SLIRP-OT1, SLIT2, SLK, SLMAP, SLX4IP, SMAD2, SMAD3, SMAD4, SMAD5-AS1, SMAP1, SMAP2, SMARCA1, SMARCA2, SMARCA5, SMARCD3, SMC2, SMC3, SMC4, SMG6, SMG7-AS1, SMG8, SMIM13, SMIM26, SMIM43,
SMIM7, SMO, SMPD2, SMPD3, SMUG1, SMYD2, SMYD4, SNAI3-AS1, SNAP23, SNCB, SNHG28, SNHG29, SNHG32, SNHG5, SNHG8, SNIP1, SNORA13, SNORA14B, SNORA24, SNORA26, SNORA44, SNORA48, SNORA50C, SNORA61, SNORA64,
SNORA65, SNORA78, SNORA7A, SNORA81, SNORA84, SNORD104, SNORD110, SNORD12, SNORD12C, SNORD16, SNORD17, SNORD18A, SNORD1B, SNORD2, SNORD27, SNORD28, SNORD38A, SNORD42B, SNORD43, SNORD44, SNORD48, SNORD49B, SNORD50B, SNORD52, SNORD54,
SNORD55, SNORD58A, SNORD58B, SNORD59A, SNORD60, SNORD61, SNORD68, SNORD74, SNORD75, SNORD76, SNORD77, SNORD80, SNORD93, SNORD95, SNPH, SNRNP200, SNRNP25, SNRPA, SNRPC, SNRPD2, SNRPD3, SNRPG, SNTB1, SNTB2, SNW1,
SNX10, SNX22, SNX25, SNX3, SNX30, SNX32, SNX33, SNX5, SOD3, SON, SORBS3, SOSTDC1, SOWAHA, SOWAHD, SOX12, SOX13, SOX2, SOX5, SOX9, SP1, SP110, SP2, SP3, SP5, SPA17,
SPACA5, SPAG16, SPAG17, SPAG5, SPAG5-AS1, SPAG7, SPARC, SPAST, SPATA17, SPATA2, SPATA24, SPATA32, SPATA33, SPATA4, SPATA6L, SPATA7, SPATC1L, SPATS2, SPCS1, SPDYA, SPECC1, SPEN-AS1, SPG7, SPHK1, SPICE1,
SPIN2A, SPINK2, SPINT2, SPMIP4, SPON1, SPPL2B, SPR, SPRED1, SPRED3, SPRY3, SPSB3, SPTSSA, SQSTM1, SRCAP, SRGAP3, SRM, SRP54, SRP9, SRPX, SRRD, SRRM2, SRSF11, SRSF8, SS18, SS18L1,
SSBP1, SSH2, SSNA1, SSPN, SSR4, SSTR2, ST13, ST20-AS1, ST3GAL3, ST6GAL1, ST6GALNAC3, ST7-AS1, ST7L, ST8SIA4, ST8SIA6, STAC, STAG1, STAG3, STAG3L3, STAG3L4, STAMBPL1, STARD13, STARD4, STARD5, STARD8,
STBD1, STC1, STEAP1B, STIM2, STIP1, STK11, STK11IP, STK17A, STK25, STK3, STK32C, STK35, STK36, STK40, STKLD1, STON1, STON1-GTF2A1L, STOX2, STPG1, STPG2, STRA13, STRADB, STRBP, STRIP2, STT3A,
STUB1, STX10, STX3, STX4, STX7, STXBP5, STYK1, SUCLG1, SUDS3, SUGP2, SUGT1P1, SUMF1, SUMO1, SUMO2, SUOX, SUPT16H, SUPT3H, SUPT4H1, SUPT5H, SUPT6H, SUPT7L, SUSD5, SUV39H1, SUV39H2, SUZ12,
SV2B, SVEP1, SVIL, SWSAP1, SYCE2, SYCP2L, SYDE1, SYF2, SYN1, SYNC, SYNE1, SYNE2, SYNGR3, SYNGR4, SYPL1, SYPL2, SYT14, SYT2, SYT7, SYT9, SYVN1, TAB2, TAC1, TACC3, TACO1,
TACR1, TADA3, TAF12, TAF1B, TAF2, TAF3, TAF4, TAF5L, TAF6, TAF6L, TAF9, TAFAZZIN, TAOK2, TAPBPL, TARBP1, TARBP2, TARDBP, TARS2, TATDN1, TATDN3, TAX1BP1, TBC1D1, TBC1D14, TBC1D19, TBC1D22A,
TBC1D24, TBC1D4, TBC1D9B, TBCC, TBCD, TBCE, TBCK, TBKBP1, TBL3, TBX2, TBX20, TBX5, TBX6, TBXA2R, TCAIM, TCEA3, TCEAL1, TCEAL4, TCEANC, TCF12, TCF24, TCF25, TCN2, TCP11L1, TCP11L2,
TDG, TDRP, TEAD2, TECPR1, TEDC1, TEDC2, TEFM, TEKT2, TEKT4P2, TEN1, TEN1-CDK3, TENT4A, TENT5B, TEP1, TEPSIN, TERF1, TESC, TESMIN, TET1, TEX10, TFAP2E, TFB1M, TGFA, TGFB2, TGFB3,
TGIF1, TGOLN2, THAP10, THAP11, THAP3, THAP4, THAP5, THAP7, THAP7-AS1, THAP8, THBS2, THEM4, THEM6, THG1L, THNSL1, THOC1, THOC3, THOC5, THOC6, THOC7, THRB, THSD1, THSD1P1, THSD7A, THY1,
THYN1, TIAL1, TICAM1, TICRR, TIFA, TIGD3, TIGD6, TIGD7, TIMELESS, TIMM10, TIMM10B, TIMM13, TIMM17A, TIMM17B, TIMM29, TIMM8A, TIMM8B, TIMM9, TIMP4, TIPARP-AS1, TIRAP, TJP2, TK1, TK2, TLCD4-RWDD3,
TLCD5, TLE1, TLE2, TLE3, TLE5, TLK2, TLL2, TLR3, TLR6, TM2D1, TM6SF1, TM6SF2, TM9SF1, TM9SF2, TM9SF4, TMBIM4, TMC5, TMCO1, TMCO4, TMED1, TMED10, TMED8, TMEFF1, TMEM100, TMEM102,
TMEM109, TMEM11, TMEM116, TMEM117, TMEM121B, TMEM123, TMEM126A, TMEM128, TMEM129, TMEM130, TMEM131, TMEM132E-DT, TMEM138, TMEM140, TMEM144, TMEM145, TMEM147, TMEM150A, TMEM164, TMEM165, TMEM167B, TMEM169, TMEM17, TMEM171, TMEM179B,
TMEM181, TMEM185B, TMEM192, TMEM198B, TMEM201, TMEM203, TMEM204, TMEM205, TMEM208, TMEM216, TMEM217, TMEM221, TMEM230, TMEM232, TMEM234, TMEM240, TMEM242, TMEM243, TMEM244, TMEM25, TMEM250, TMEM253, TMEM260, TMEM37, TMEM42,
TMEM45A, TMEM53, TMEM54, TMEM59L, TMEM60, TMEM62, TMEM63A, TMEM67, TMEM74, TMEM86A, TMEM91, TMPPE, TMSB15A, TMSB15B, TMSB4Y, TMT1A, TMTC1, TMTC2, TMUB2, TMX2, TMX2-CTNND1, TNFAIP1, TNFAIP3, TNFAIP8, TNFRSF10B,
TNFRSF21, TNFSF13, TNFSF15, TNFSF9, TNIK, TNK1, TNK2, TNKS2, TNRC6A, TNRC6B, TNS1, TOB1, TOB2, TOB2P1, TOE1, TOLLIP, TOM1L2, TOMM20L, TOMM7, TOMM70, TONSL, TOP1, TOP2B, TOP3A, TOPBP1,
TOPORS, TOR1AIP1, TOR1B, TOX4, TP53BP1, TP53INP1, TPCN2, TPD52, TPD52L2, TPM2, TPPP3, TPR, TPRA1, TPRN, TPT1, TPX2, TRABD2A, TRAF3IP2-AS1, TRAF5, TRAFD1, TRAK2, TRANK1, TRAPPC1, TRAPPC11, TRAPPC14,
TRAPPC2B, TRAPPC2L, TRAPPC4, TRIAP1, TRIB1, TRIB3, TRIL, TRIM14, TRIM17, TRIM21, TRIM25, TRIM28, TRIM3, TRIM44, TRIM45, TRIM47, TRIM8, TRIM9, TRMT10B, TRMT13, TRMT2B, TRMT44, TRMT5, TRMT6, TRMU,
TROAP, TRPA1, TRPC3, TRPC4, TRPC6, TRPS1, TSC2, TSC22D3, TSEN34, TSG101, TSGA10, TSHZ2, TSNARE1, TSNAXIP1, TSPAN15, TSPAN19, TSPO, TSPYL2, TSR1, TSR3, TSSK3, TST, TTC13, TTC21B, TTC23L,
TTC29, TTC3, TTC31, TTC32, TTC4, TTC9, TTF2, TTLL11, TTLL13, TTLL7, TTPA, TTTY14, TUBA1C, TUBA4A, TUBA8, TUBB2A, TUBE1, TUBG1, TUBGCP2, TUFM, TUFT1, TUSC1, TUSC3, TUT1, TVP23B,
TVP23C, TVP23C-CDRT4, TWIST1, TWNK, TXLNA, TXLNB, TXNDC12, TXNDC17, TXNL4B, TYK2, TYMSOS, TYW1, TYW1B, TYW3, TYW5, U2AF1L4, U2AF2, UAP1L1, UBA6, UBAC2, UBE2B, UBE2D4, UBE2E1, UBE2E2, UBE2E3,
UBE2H, UBE2I, UBE2L3, UBE2Q2, UBE2S, UBE2U, UBE2V2, UBE2W, UBE3B, UBE3C, UBL5, UBLCP1, UBN1, UBN2, UBOX5, UBQLN1, UBR2, UBR3, UBR5, UBTF, UBXN2A, UBXN8, UCP1, UFC1, UFD1,
UGCG, UGT8, ULBP1, ULBP2, ULBP3, ULK1, UNC13A, UNC45A, UNC80, UNK, UPF2, UPF3A, UPK3A, UPP1, UQCC1, UQCR10, UQCR11, UQCRC2, UQCRFS1, URB1, URGCP, USB1, USE1, USP2, USP25,
USP3, USP34, USP35, USP38, USP4, USP49, USP5, USP51, USP53, UTP18, UTP20, UTP23, UTP25, UTS2B, VAMP3, VAPA, VASH1, VASP, VCAN, VDAC1, VDAC2, VGLL4, VIM, VLDLR, VMA22,
VMP1, VPS11, VPS13B, VPS16, VPS33A, VPS36, VPS37A, VPS37C, VPS45, VPS4A, VPS50, VPS51, VPS9D1, VRK3, VSTM2L, VSTM5, VTA1, VTI1A, VTI1B, VWA1, VWA3B, VWA8, VWCE, WAPL, WASH2P,
WASHC2A, WASHC5, WBP1, WBP11, WBP2, WBP4, WDFY3, WDPCP, WDR11, WDR13, WDR17, WDR26, WDR3, WDR33, WDR38, WDR4, WDR45, WDR48, WDR5, WDR54, WDR62, WDR70, WDR73, WDR77, WDR82,
WDR83OS, WDR87, WDR90, WDR93, WFIKKN2, WHAMM, WHRN, WIF1, WNK1, WNK4, WSB2, WWC1, WWC3, XAB2, XAF1, XIAP, XKR5, XKR6, XKR9, XPO5, XRCC6, XRN2, XXYLT1, XYLT2, YAE1,
YAP1, YBX1, YEATS4, YES1, YIPF1, YIPF3, YIPF4, YIPF6, YJU2, YME1L1, YPEL2, YRDC, YTHDC2, YTHDF2, YWHAH-AS1, YWHAQ, YWHAZ, YY1AP1, ZBBX, ZBED3, ZBTB16, ZBTB20, ZBTB3, ZBTB34, ZBTB37,
ZBTB44, ZBTB49, ZBTB6, ZBTB7A, ZBTB8A, ZBTB8B, ZC3H11A, ZC3H12C, ZC3H18, ZC3H3, ZC3H7B, ZC3HAV1, ZC3HAV1L, ZCCHC12, ZCCHC14, ZCCHC17, ZCCHC2, ZCCHC3, ZCWPW1, ZDBF2, ZDHHC1, ZDHHC12, ZDHHC14, ZDHHC15, ZDHHC16,
ZDHHC21, ZDHHC23, ZDHHC4, ZDHHC6, ZEB1, ZEB2-AS1, ZFAND1, ZFAND3, ZFAT, ZFP28, ZFP3, ZFP36L1, ZFP37, ZFP69, ZFP91, ZFP91-CNTF, ZFPL1, ZFR, ZFTRAF1, ZFY, ZFYVE21, ZFYVE28, ZFYVE9, ZGPAT, ZHX1,
ZHX1-C8orf76, ZHX2, ZIK1, ZKSCAN2, ZKSCAN3, ZKSCAN7, ZKSCAN8, ZMAT1, ZMPSTE24, ZMYM4, ZMYND10, ZMYND11, ZMYND12, ZNF10, ZNF101, ZNF107, ZNF114, ZNF12, ZNF132, ZNF134, ZNF136, ZNF14, ZNF140, ZNF141, ZNF142,
ZNF143, ZNF155, ZNF16, ZNF165, ZNF174, ZNF177, ZNF18, ZNF180, ZNF2, ZNF200, ZNF213, ZNF214, ZNF223, ZNF239, ZNF248, ZNF25, ZNF250, ZNF252P, ZNF252P-AS1, ZNF254, ZNF260, ZNF263, ZNF264, ZNF274, ZNF276,
ZNF282, ZNF283, ZNF286A, ZNF286B, ZNF296, ZNF3, ZNF300, ZNF300P1, ZNF302, ZNF318, ZNF319, ZNF321P, ZNF322, ZNF324, ZNF324B, ZNF333, ZNF334, ZNF335, ZNF337, ZNF33A, ZNF33B, ZNF343, ZNF35, ZNF365, ZNF367,
ZNF382, ZNF391, ZNF414, ZNF417, ZNF419, ZNF420, ZNF428, ZNF430, ZNF431, ZNF432, ZNF433, ZNF44, ZNF440, ZNF442, ZNF443, ZNF444, ZNF446, ZNF451, ZNF461, ZNF462, ZNF467, ZNF470, ZNF471, ZNF473, ZNF473CR,
ZNF474, ZNF483, ZNF484, ZNF485, ZNF486, ZNF488, ZNF491, ZNF492, ZNF493, ZNF500, ZNF503-AS2, ZNF510, ZNF518A, ZNF518B, ZNF525, ZNF527, ZNF528, ZNF529, ZNF540, ZNF542P, ZNF544, ZNF546, ZNF547, ZNF555, ZNF556,
ZNF557, ZNF559, ZNF559-ZNF177, ZNF560, ZNF561, ZNF565, ZNF566, ZNF568, ZNF57, ZNF570, ZNF571, ZNF572, ZNF573, ZNF574, ZNF576, ZNF577, ZNF579, ZNF581, ZNF582, ZNF584, ZNF586, ZNF587, ZNF589, ZNF594, ZNF595,
ZNF606, ZNF608, ZNF613, ZNF614, ZNF620, ZNF625, ZNF625-ZNF20, ZNF628, ZNF629, ZNF630, ZNF639, ZNF644, ZNF652, ZNF653, ZNF658, ZNF660, ZNF662, ZNF671, ZNF677, ZNF682, ZNF688, ZNF69, ZNF696, ZNF697, ZNF700,
ZNF702P, ZNF704, ZNF709, ZNF711, ZNF717, ZNF718, ZNF721, ZNF726, ZNF737, ZNF74, ZNF740, ZNF747, ZNF749, ZNF75A, ZNF761, ZNF763, ZNF764, ZNF765, ZNF767P, ZNF768, ZNF77, ZNF771, ZNF774, ZNF775, ZNF777,
ZNF778, ZNF780B, ZNF782, ZNF783, ZNF784, ZNF785, ZNF786, ZNF787, ZNF789, ZNF79, ZNF790, ZNF791, ZNF792, ZNF793, ZNF799, ZNF8, ZNF81, ZNF813, ZNF815P, ZNF823, ZNF829, ZNF833P, ZNF837, ZNF84, ZNF843,
ZNF844, ZNF845, ZNF846, ZNF850, ZNF853, ZNF875, ZNF876P, ZNF878, ZNF90, ZNF92, ZNHIT1, ZNRF2P1, ZNRF2P2, ZNRF3, ZSCAN1, ZSCAN12P1, ZSCAN16, ZSCAN2, ZSCAN22, ZSCAN25, ZSCAN31, ZSWIM2, ZSWIM3, ZSWIM4, ZSWIM6,
ZSWIM7, ZWILCH, ZXDA, ZXDB, ZYG11A, ZZZ3
